# retinitis pigmentosa 17

Organism: Homo sapiens
Source: Rat Genome Database disease ontology annotations
Evidence codes: IAGP association of genotype and phenotype

A retinitis pigmentosa characterized by relatively mild disease, with decreased visual acuity, visual field constriction, nyctalopia, and slow progression that has material basis in duplication or triplication in the chromosome 17q22-q23 region that results in disruption of topologically associated domains (TADs) and increased retinal expression of GDPD1.

Genes annotated directly (1):
- CA4 (carbonic anhydrase 4): IAGP from ClinVar PMID:15090652; IAGP from ClinVar PMID:25741868; IAGP from ClinVar PMID:28492532

Identifier: DOID:0110404
Synonyms: CA4-RELATED CONDITION; RP17
Parent terms: is a autosomal dominant disease; is a retinitis pigmentosa
